Transcription factor: ZNF396 (zinc finger protein 396)
Species: Homo sapiens
Database: ChEA3 tissue library, breast
Content: genes co-expressed with the factor in samples of this tissue

Co-expressed genes (300):
CA5A, ZNF665, ZNF554, AGBL4, CNR2, KIF6, NPFFR1, WDR31, ZNF766, C2orf81, NANOG, RPS6KA5, ZNF383, OLA1P3, MORN3, DNAL1, TCF23, SAG, LRRC57, NMNAT1, C5AR2, ZNF716, GTF2IP7, GPR82, CCDC158,
CYB5R5, RP11-111M22.2, ZNF713, IDO2, GEMIN6, ZNF684, ZNF850, KIR3DX1, MCF2L2, EFCAB11, CHST6, CCL16, UQCRHL, CFAP92, METTL2B, KCTD19, RP11-339B9.1, TMEM192, HAP1, ZNF793, SMIM31, GALR1, SLC7A14, ATP1A4, SEC14L6,
TMEM116, ZNF556, VSIG1, ZNF674, ACBD7, MDS2, NME6, HYKK, ZNF829, DDX25, TMEM266, ZIM3, TPTE2P2, MS4A10, ZNF283, GTF2IRD2, DRAXIN, RP11-169L17.3, CTD-2521M24.4, RP11-617J18.1, ZNF506, CTB-134H23.3, DACT3, C2orf92, RP11-307A17.2,
IZUMO1, ZNF844, MTO1, ZNF549, ZNF891, PPP5D1P, RAD51D, LRTOMT, PAAF1, RP11-2I17.1, AICDA, CLNK, CHST12, AC156455.2, MPLKIP, TVP23C, ABHD18, RP5-1000K24.2, RP11-1016B18.1, CCDC38, STMND1, DAPK2, PLCXD1, ABRAXAS1, FAM153B,
NLRP12, RP11-124D2.7, RP1-296G17.3, GABPB2, PATE4, TMEM236, ZFP14, PSPN, RPLP0P2, LRRC19, HRH4, CRPPA, BNIP3P28, LRRC2, SLC26A8, SLC35E3, PIGP, LRMDA, CDH7, PRKN, NPHP1, XPNPEP3, SLC25A34, ABHD1, SCN3B,
ZKSCAN3, ALG14, BCL2L14, SPACA9, TMEM231, ZNF321P, KLRD1, SIGLEC8, RP11-15G8.1, SLC25A16, OLA1P2, RP11-266I3.1, GPALPP1, PCDHB1, HINFP, KCNG4, ZNF430, LASP1NB, SPEF2, KLHL33, ZNF726, ANKRD45, FAAP24, NKAP, ONECUT3,
TSPAN10, USHBP1, ART4, OR7D2, C17orf75, RNF125, MTFMT, DNAI4, PRND, ZNF765, C3orf62, RILPL1, SLC14A2, ZDHHC24, CRX, FOXL2NB, MYOZ3, RASEF, LRRC36, CNBD2, TOGARAM2, ZNF483, AP4S1, LYRM4, XKR4,
MRPS17P1, RP11-231P20.2, ZNF714, KCNA7, NOS2P3, CLLU1, SPATA6L, SLC4A5, LYRM7, INO80C, GMEB1, XKR9, ZNF154, THAP6, ZNF546, RP11-444E17.6, PNLIPRP1, ST18, FBXO48, AC008132.13, ZBTB25, ST8SIA5, TSLIG3C, EYS, MANSC1,
ZNF774, AC016712.1, TMEM67, KSR2, PTGR2, NUBPL, MAPKAPK5, SWSAP1, MSANTD1, IGHVII-30-43, ZNF785, TCEANC2, CCDC62, CYP3A5, CDH8, SLC9A4, RAD9B, ZNF445, YIPF4, PKD1L2, GVQW1, SLC15A1, FGF13, SCAI, ZNF345,
ZNF225, CATSPERG, USE1, CCNB3P1, CACNB4, SLC16A10, ZSCAN2, DAND5, FBXW10, CCDC125, CRYBB2P1, RP5-859M6.1, C4orf36, SLC6A20, RP11-44F14.1, ZNF619, RP11-455G16.1, AP006285.1, AP006285.2, SLC51A, ZNF677, GRAMD4P3, NOS1, CNKSR3, ASPA,
CORIN, ZNF70, RP11-1348G14.1, GSG1, HIF3A, PCBD2, CCR4, CROCCP3, OPA3, ATP6AP1L, TLCD2, LINC02210, CCDC30, FRRS1L, ZBTB8A, CFAP221, CASP16P, AC111200.2, CA5B, SLFN12L, P2RX4, RP11-586D19.1, HERC2P8, SLC47A1, FAM9B,
ZNF835, CTD-3088G3.8, RILPL2, MEIOC, TLCD3B, RP11-58E21.1, AGBL1, C8orf34, CEACAM22P, CTD-2311M21.2, PSMD10P2, ALG11, HERC2P5, DELEC1, CA14, CIBAR1P2, ZNF8, TCERG1L, TMEM169, CCDC163, ATP6V0A2, EXD1, MOBP, TAC4, SLC19A4P
